# motor peripheral neuropathy

Organism: Homo sapiens
Source: Harmonizome dataset DISEASES Text-mining Gene-Disease Association Evidence Scores
Set type: disease
Association: gene-disease associations from automated text-mining of biomedical literature
Measurement: association by text-mining

Genes (81):
MPZ, PMP22, NDRG1, GJB1, SLC12A6, MTMR2, MFN2, NDRG3, DCAF8, SH3TC2, TRPV4, ACKR1, NDRG4, EGR2, TFG, GDAP1, CTDP1, SULT2B1, FGD4, SBF2, NDRG2, GAN, SPTLC1, FIG4, LITAF,
ATL1, HSPB1, CSGALNACT1, MTM1, SETX, NEFL, KCNH6, REEP1, TIMM8A, NTF3, PXDN, LMNA, MAG, XG, COIL, VAV2, VGF, OPA3, OPTN, IGHMBP2, MBD4, HINT1, XPNPEP1, AARS1, HRAS,
MFN1, DNM2, THEM4, APTX, APOA2, ARSA, SMN1, SGCG, HSPB8, DCTN1, DDB1, CAMP, SMN2, BSCL2, ATXN2, CKB, LGI1, APOC2, OPA1, EBF2, CRYAA, MYCL, CST7, NGF, SPG7,
GBA1, IL4R, LAMP2, APCS, SPTA1, LRSAM1
